auditory neuropathy and optic atrophy
Homo sapiens, Rat Genome Database disease ontology annotations

A multiple mitochondrial dysfunctions syndrome characterized by bilateral auditory neuropathy and optic atrophy that has material basis in homozygous or compound heterozygous mutation in the FDXR gene on chromosome 17q25.

Identifier: DOID:0070735
Synonyms: ANOA; AUDITORY NEUROPATHY-OPTIC ATROPHY SYNDROME; FDXR-related condition; MMDS9A; multiple mitochondrial dysfunctions syndrome 9A
Parent terms: is a autosomal recessive disease; is a multiple mitochondrial dysfunctions syndrome; is a vestibulocochlear nerve disease; is a Auditory Neuropathy; is a Hereditary Optic Atrophies
Evidence codes: IAGP association of genotype and phenotype

Genes annotated directly (1):
- FDXR (ferredoxin reductase): IAGP from ClinVar; IAGP from OMIM; IAGP from ClinVar PMID:25741868; 1 more
